Organism: Homo sapiens
Source: miEAA, NPInter mature

microRNAs (8):
hsa-miR-1277-3p, hsa-miR-302a-3p, hsa-miR-302b-3p, hsa-miR-3065-3p, hsa-miR-340-3p, hsa-miR-4282, hsa-miR-495-3p, hsa-miR-570-3p

microRNA set: PLEKHF2
